# Downregulation of TGF-beta receptor signaling

Organism: Rattus norvegicus
Source: Reactome, Enrichment Map gene sets
Note: members projected from human orthologs

Genes (16):
Bambi, Mtmr4, Pmepa1, Rps27a, Smad2, Smad3, Smad7, Smurf2, Strap, Stub1, Tgfb1, Tgfbr1, Tgfbr2, Ubb, Ubbl1, Ubc

Identifier: R-RNO-2173788.1
